Structure: whole organism (part 18 of 26)
Species: Danio rerio
Database: Alliance of Genome Resources curated wild-type expression
Description: Anatomical structure that is an individual member of Danio rerio.
Identifier: ZFA:0001094
Synonyms: multi-cellular organism
Parent terms: is a anatomical structure
Child terms with annotated genes: male organism (1486); female organism (1711); compound organ (8916); embryonic structure (3546); organism subdivision (6641); anatomical system (9646); portion of organism substance (351); cell (3033)
Aspect: zebrafish anatomy
Further genes annotated only to more specific terms: 4514

Genes expressed here, continued:
- otx2a: (Larval:Day 5, RT-PCR) PMID:32277752
- sox4a: (Adult, RT-PCR) PMID:16631158
- ugt5e1: (Adult, RT-PCR) PMID:24728488
- ctsk: (Larval:Days 7-13, RT-PCR) PMID:35863613; (Larval:Days 7-13, RT-PCR) PMID:38477756; 4 more
- stim1b: (Larval:Day 5, RT-PCR) PMID:32455839; (Larval:Day 5, RT-PCR) PMID:32867296
- igfbp2b (insulin like growth factor binding protein 2b): (Blastula:Sphere, RT-PCR) PMID:19081843; (Hatching:Pec-fin, RT-PCR) PMID:19081843; 38 more
- gatad2ab: (Cleavage:16-cell, RNA in situ); (Blastula:256-cell, RNA in situ); 35 more
- smad1: (Segmentation:20-25 somites, RT-PCR) PMID:10590480; (Pharyngula:Prim-5, RT-PCR) PMID:41629640; 43 more
- fmn1: (Larval:Day 5, RT-PCR) PMID:26972049
- abcd4: (Blastula:1k-cell, RT-PCR) PMID:31113616; (Gastrula:75%-epiboly, RT-PCR) PMID:31113616; 27 more
- grb2b: (Pharyngula:Prim-5, RT-PCR) PMID:25294025; (Pharyngula:Prim-15, RNA in situ) PMID:33677657
- calub: (Gastrula:Germ-ring, RNA in situ); (Blastula:Dome, RNA in situ); 32 more
- apip (APAF1 interacting protein): (Cleavage:64-cell, RNA in situ); (Blastula:High, RNA in situ); 32 more
- bcat1: (Larval:Day 4, RT-PCR) PMID:22046393; (Pharyngula:Prim-15, RT-PCR) PMID:25714999
- stac3: (Cleavage:64-cell, RT-PCR) PMID:23736855; (Larval:Day 5, RT-PCR) PMID:39592070; 1 more
- rdh12: (Larval:Day 5, RT-PCR) PMID:34445569
- gpn3: (Segmentation:20-25 somites, RNA in situ); (Hatching:Pec-fin, RNA in situ); 32 more
- kdm4ab: (Gastrula:Bud, RT-PCR) PMID:41797481; (Blastula:1k-cell, RT-PCR) PMID:41797481; 4 more
- rnd1a: (Adult, RT-PCR) PMID:15894457
- lin52: (Cleavage:4-cell, RNA in situ); (Pharyngula:Prim-5, RNA in situ); 32 more
- cldn23.2: (Hatching:Long-pec, RT-PCR) PMID:31683705
- emx2: (Pharyngula:Prim-5, northern) PMID:8592638; (Segmentation:5-9 somites, northern) PMID:8592638; 2 more
- tjp2b (tight junction protein 2b (zona occludens 2)): (Gastrula:Shield, RNA in situ) PMID:17632043; (Blastula:Sphere, RNA in situ) PMID:17632043; 1 more
- oat: (Larval:Day 4, RT-PCR) PMID:30199544
- lipca (lipase C, hepatic type a): (Hatching:Long-pec, RT-PCR) PMID:38699158; (Adult, RT-PCR) PMID:16631158; 5 more
- fibpb: (Gastrula:50%-epiboly, RNA in situ); (Blastula:Dome, RNA in situ); 36 more
- sesn1: (Larval:Protruding-mouth, RT-PCR) PMID:31806011
- smad4b: (Segmentation:20-25 somites, RNA in situ); (Pharyngula:Prim-5, RNA in situ); 32 more
- camlg: (Zygote:1-cell, RNA in situ); (Segmentation:1-4 somites, RNA in situ); 32 more
- acta1b (actin alpha 1, skeletal muscle b): (Larval:Day 4, mass spec) PMID:18212345; (Larval:Protruding-mouth, mass spec) PMID:18212345
- apela (apelin receptor early endogenous ligand): (Gastrula:50%-epiboly, expression assay) PMID:24407481; (Gastrula:50%-epiboly, RT-PCR) PMID:24316148; 40 more
- pkz: (Larval:Day 4, RT-PCR) PMID:31293590; (Larval:Day 4, RT-PCR) PMID:32643209; 6 more
- gsto2: (Pharyngula:Prim-5, mass spec) PMID:29361160; (Gastrula:Shield, mass spec) PMID:29361160; 24 more
- igiv1s1: (Larval:Days 14-20, RT-PCR) PMID:15935159; (Juvenile:Days 30-44, RT-PCR) PMID:15935159
- tmem165: (Hatching:Pec-fin, RT-PCR) PMID:25609749; (Gastrula:90%-epiboly, RT-PCR) PMID:25609749; 37 more
- cyba: (Hatching:Long-pec, western) PMID:31722976
- f9a: (Juvenile:Days 45-89, RT-PCR) PMID:33974340; (Larval:Days 7-13, RT-PCR) PMID:33974340; 2 more
- dnaja: (Pharyngula:Prim-5, RT-PCR) PMID:30817176; (Pharyngula:Prim-5, RNA-seq) PMID:39760245
- pals1a: (Larval:Day 4, western) PMID:19834027; (Larval:Protruding-mouth, western) PMID:19074041
- eef1a2: (Blastula:High, RT-PCR) PMID:34083748; (Larval:Day 4, RT-PCR) PMID:34083748; 10 more
- epb41l3b: (Hatching:Long-pec, RT-PCR) PMID:30286167; (Segmentation:14-19 somites, RT-PCR) PMID:30286167; 6 more
- gc: (Larval:Day 4, RT-PCR) PMID:40940409
- ponzr4: (Hatching:Long-pec, RT-PCR) PMID:30618614
- nupr1b: (Gastrula:50%-epiboly, RT-PCR) PMID:20036747; (Gastrula:Shield, RT-PCR) PMID:20036747; 34 more
- tango2: (Hatching:Long-pec, RT-PCR) PMID:39722856; (Pharyngula:Prim-5, RT-PCR) PMID:39722856
- cyp27a1.2: (Larval:Protruding-mouth, RT-PCR) PMID:21887296; (Pharyngula:Prim-5, RT-PCR) PMID:21887296; 1 more
- arfgef2: (Pharyngula:Prim-25, RNA in situ) PMID:31199673; (Segmentation:5-9 somites, RT-PCR) PMID:31199673; 14 more
- ifitm5: (Segmentation:5-9 somites, RT-PCR) PMID:25613417; (Segmentation:10-13 somites, RT-PCR) PMID:25613417; 24 more
- stxbp1a: (Larval:Day 4, RT-PCR) PMID:26963117; (Segmentation:26+ somites, RT-PCR) PMID:26963117; 14 more
- nitr1k: (Gastrula:90%-epiboly, RNA in situ); (Pharyngula:Prim-25, RNA in situ); 32 more
- mir153c: (Hatching:Long-pec, expression assay) PMID:23975936; (Pharyngula:Prim-5, RNA in situ) PMID:22253472
- rprm3 (reprimo, TP53 dependent G2 arrest mediator homolog 3): (Blastula:128-cell, RNA in situ); (Gastrula:Germ-ring, RNA in situ); 32 more
- acvr2ba: (Cleavage:4-cell, RNA in situ); (Gastrula:Bud, RT-PCR) PMID:15977175; 100 more
- orai1a: (Larval:Day 5, RT-PCR) PMID:32455839; (Larval:Day 5, RT-PCR) PMID:32867296
- arg2: (Larval:Protruding-mouth, RT-PCR) PMID:35759868
- naa50 (N-alpha-acetyltransferase 50, NatE catalytic subunit): (Gastrula:90%-epiboly, RNA in situ); (Pharyngula:Prim-15, RNA in situ); 34 more
- tbc1d10aa: (Pharyngula:Prim-5, RNA in situ) PMID:34843939; (Segmentation:10-13 somites, RNA in situ) PMID:34843939; 2 more
- msx1b: (Hatching:Long-pec, RT-PCR) PMID:20622853
- ccdc136b: (Blastula:256-cell, RT-PCR) PMID:27477027; (Zygote:1-cell, RT-PCR) PMID:27477027; 4 more
- smyd1a: (Gastrula:75%-epiboly, RNA in situ) PMID:25997738; (Gastrula:Bud, RNA in situ) PMID:25997738; 7 more
- sec61g: (Pharyngula:High-pec, RNA in situ); (Segmentation:20-25 somites, RNA in situ); 5 more
- six2b: (Segmentation:14-19 somites, RT-PCR) PMID:37952044
- eny2: (Gastrula:50%-epiboly, RNA in situ); (Blastula:1k-cell, RNA in situ); 32 more
- znf1162: (Gastrula:75%-epiboly, RNA in situ); (Gastrula:Germ-ring, RNA in situ); 32 more
- mt-nd3: (Pharyngula:Prim-5, expression assay) PMID:29486245
- agap2: (Segmentation:5-9 somites, RT-PCR) PMID:25739401; (Gastrula:Shield, RT-PCR) PMID:25739401; 3 more
- zgc:91944: (Segmentation:20-25 somites, RNA in situ); (Pharyngula:Prim-5, RNA in situ); 1 more
- slc27a2a: (Adult, RT-PCR) PMID:16882884
- slitrk6: (Pharyngula:Prim-15, RT-PCR) PMID:24123428; (Adult, RT-PCR) PMID:24123428; 14 more
- eif3ja: (Gastrula:Shield, RNA in situ); (Gastrula:90%-epiboly, RNA in situ); 4 more
- kif5aa: (Hatching:Long-pec, RT-PCR) PMID:23684767; (Pharyngula:Prim-15, RT-PCR) PMID:23684767; 10 more
- capn5a: (Larval:Day 5, RT-PCR) PMID:30029251; (Gastrula:50%-epiboly, RT-PCR) PMID:30029251; 22 more
- scarb2a: (Cleavage:64-cell, RT-PCR) PMID:26743566; (Larval:Day 5, RT-PCR) PMID:26743566; 5 more
- zgc:77197: (Segmentation:1-4 somites, RNA in situ); (Blastula:High, RNA in situ); 32 more
- khdrbs2: (Gastrula:Bud, RNA in situ) PMID:29354154; (Zygote:1-cell, RNA in situ) PMID:29354154; 3 more
- acvr1c: (Larval:Day 4, RT-PCR) PMID:36149406
- fgf18b: (Hatching:Long-pec, RNA in situ); (Pharyngula:High-pec, RNA in situ)
- caspbl: (Larval:Day 4, RT-PCR) PMID:29791492; (Hatching:Long-pec, RT-PCR) PMID:29791492; 1 more
- ccr9a: (Segmentation:20-25 somites, RT-PCR) PMID:19022503; (Blastula:High, RT-PCR) PMID:19022503; 41 more
- atp6v0e1: (Cleavage:8-cell, RNA in situ); (Pharyngula:Prim-15, RNA in situ); 33 more
- limk1a: (Blastula:1k-cell, RNA in situ) PMID:17300993; (Gastrula:Bud, RNA in situ) PMID:17300993; 2 more
- ugt2b3: (Adult, RT-PCR) PMID:24728488
- commd3: (Hatching:Long-pec, RNA in situ); (Segmentation:5-9 somites, RNA in situ); 32 more
- si:busm1-194e12.8: (Segmentation:1-4 somites, RNA in situ); (Cleavage:32-cell, RNA in situ); 32 more
- unc5da: (Hatching:Long-pec, RT-PCR) PMID:23806443; (Gastrula:Shield, RT-PCR) PMID:23806443; 5 more
- mir124-1: (Larval:Protruding-mouth, RT-PCR) PMID:22215807; (Larval:Day 4, RT-PCR) PMID:22215807; 6 more
- entpd5a: (Larval:Day 5, RT-PCR) PMID:32044718; (Larval:Days 7-13, RT-PCR) PMID:32044718; 4 more
- vwc2: (Hatching:Long-pec, RT-PCR) PMID:28448525; (Pharyngula:Prim-5, RT-PCR) PMID:28448525; 4 more
- ugt1b5: (Larval:Day 5, RNA-seq) PMID:40649845; (Juvenile:Days 30-44, RNA-seq) PMID:40649845; 1 more
- slc43a3a: (Segmentation:26+ somites, RT-PCR) PMID:25139857
- rhoua: (Adult, RT-PCR) PMID:15894457
- pmp22a (peripheral myelin protein 22a): (Pharyngula:Prim-5, RT-PCR) PMID:24989451; (Hatching:Long-pec, RT-PCR) PMID:24989451; 2 more
- fn1a: (Larval:Day 5, RT-PCR) PMID:34537814; (Larval:Day 4, RT-PCR) PMID:25340510; 5 more
- pcgf1 (polycomb group ring finger 1): (Segmentation:14-19 somites, RT-PCR) PMID:33575252; (Segmentation:14-19 somites, RNA in situ) PMID:27442247; 16 more
- pom121: (Cleavage:64-cell, RNA in situ); (Gastrula:75%-epiboly, RNA in situ); 32 more
- ppp4ca: (Gastrula:90%-epiboly, RT-PCR) PMID:22566537; (Gastrula:Shield, RNA in situ) PMID:22595677; 27 more
- paqr3b: (Cleavage:64-cell, RNA in situ); (Blastula:30%-epiboly, RNA in situ); 32 more
- sncgb: (Larval:Protruding-mouth, RT-PCR) PMID:19235732; (Pharyngula:Prim-5, RT-PCR) PMID:19235732; 11 more
- isg15: (Larval:Days 7-13, RNA-seq) PMID:41268363; (Hatching:Long-pec, RT-PCR) PMID:29581525; 5 more
- si:dkey-121n8.7: (Larval:Days 7-13, RT-PCR) PMID:29692779
- f13a1b: (Adult, RT-PCR) PMID:21809079; (Larval:Days 7-13, RT-PCR) PMID:21809079; 1 more
- sp1 (sp1 transcription factor): (Cleavage:64-cell, RNA in situ); (Gastrula:Germ-ring, RNA in situ); 33 more
- cyp2x6: (Segmentation:14-19 somites, RNA in situ); (Blastula:128-cell, RNA in situ); 32 more
- camk2g2: (Larval:Days 7-13, RT-PCR) PMID:34346310; (Gastrula:Shield, RNA in situ) PMID:17103413; 6 more
- il11ra: (Pharyngula:Prim-5, RNA in situ); (Blastula:High, RNA in situ); 34 more
- cnpy1 (canopy FGF signaling regulator 1): (Blastula:Oblong, RNA in situ) PMID:16488878; (Cleavage:8-cell, RNA in situ) PMID:16488878
- uts2a: (Cleavage:16-cell, RT-PCR) PMID:25154920; (Segmentation:14-19 somites, RT-PCR) PMID:25154920; 12 more
- lrpprc: (Blastula:256-cell, RNA in situ); (Blastula:High, RNA in situ); 32 more
- frs2b: (Pharyngula:Prim-15, RNA in situ); (Cleavage:4-cell, RNA in situ); 32 more
- psmc1b: (Gastrula:75%-epiboly, mass spec) PMID:16412219
- nfe2l1a: (Cleavage:64-cell, RT-PCR) PMID:24298298; (Segmentation:20-25 somites, RT-PCR) PMID:24298298; 32 more
- lft2: (Gastrula:50%-epiboly, RT-PCR) PMID:20044811; (Gastrula:Shield, RT-PCR) PMID:32849832; 2 more
- si:dkey-19a16.2 (si:dkey-19a16.2): (Segmentation:1-4 somites, RNA in situ); (Segmentation:26+ somites, RNA in situ); 32 more
- elovl5: (Blastula:Dome, RT-PCR) PMID:19615462; (Blastula:Dome, RT-PCR) PMID:20138842; 67 more
- st3gal3b: (Hatching:Long-pec, RT-PCR) PMID:34083748; (Cleavage:32-cell, RT-PCR) PMID:34083748; 9 more
- tmem41aa: (Segmentation:5-9 somites, RNA in situ); (Blastula:Dome, RNA in situ); 32 more
- mir141 (microRNA 141): (Pharyngula:Prim-25, RT-PCR) PMID:22921993; (Hatching:Pec-fin, RT-PCR) PMID:22921993
- tmem39a (transmembrane protein 39A): (Gastrula:Bud, RNA in situ); (Cleavage:8-cell, RNA in situ); 32 more
- cpsf6: (Blastula:512-cell, RNA in situ); (Segmentation:5-9 somites, RNA in situ); 43 more
- polr1d: (Zygote:1-cell, RNA in situ); (Pharyngula:Prim-5, RNA in situ); 35 more
- mmp17a: (Hatching:Pec-fin, RT-PCR) PMID:22684036; (Gastrula:Shield, RT-PCR) PMID:22684036; 41 more
- itln5: (Hatching:Long-pec, RT-PCR) PMID:19100836
- adcyap1r1b: (Adult, RT-PCR) PMID:20526695; (Hatching:Long-pec, RT-PCR) PMID:20526695; 1 more
- desma: (Segmentation:10-13 somites, RT-PCR) PMID:17699609; (Larval:Day 4, RT-PCR) PMID:33820917; 5 more
- rbfox2: (Larval:Protruding-mouth, RT-PCR) PMID:38374212
- plagx: (Segmentation:20-25 somites, RNA in situ) PMID:16378757
- crfa4 (cytokine receptor family, class I receptor 4): (Larval:Protruding-mouth, RT-PCR) PMID:17640376; (Pharyngula:Prim-5, RT-PCR) PMID:17640376
- vox: (Blastula:Sphere, RNA in situ) PMID:29180571; (Blastula:Sphere, RNA in situ) PMID:18246063; 19 more
- znf644b: (Cleavage:4-cell, RNA in situ) PMID:27546533; (Gastrula:Bud, RNA in situ) PMID:27546533; 2 more
- hspb6: (Pharyngula:High-pec, RNA in situ) PMID:18161059; (Pharyngula:Prim-15, RNA in situ) PMID:18161059; 3 more
- rabgef1: (Gastrula:Shield, RNA in situ); (Blastula:Sphere, RNA in situ); 33 more
- b4galt5: (Gastrula:50%-epiboly, RT-PCR) PMID:16672343; (Segmentation:10-13 somites, RT-PCR) PMID:16672343; 2 more
- chrm2a: (Larval:Days 7-13, RT-PCR) PMID:19515979; (Larval:Day 4, RT-PCR) PMID:19515979; 7 more
- irf2bp2a: (Blastula:30%-epiboly, RT-PCR) PMID:17703193; (Cleavage:16-cell, RT-PCR) PMID:17703193
- smtlb: (Adult, RT-PCR) PMID:31952464; (Larval:Day 4, RT-PCR) PMID:22245570
- adgrg12: (Segmentation:26+ somites, RT-PCR) PMID:25715737; (Larval:Day 5, RT-PCR) PMID:25715737; 18 more
- tgfbr2b: (Segmentation:1-4 somites, RT-PCR) PMID:15977175; (Segmentation:10-13 somites, RT-PCR) PMID:15977175; 33 more
- ecsit: (Segmentation:14-19 somites, RNA in situ); (Zygote:1-cell, RNA in situ); 32 more
- cdh1: (Gastrula:Shield, western) PMID:19278297; (Segmentation:20-25 somites, RT-PCR) PMID:19616130; 95 more
- ewsr1b: (Pharyngula:Prim-5, RNA in situ) PMID:17912356; (Pharyngula:Prim-5, RNA in situ); 38 more
- ppp1r12a: (Blastula:30%-epiboly, RT-PCR) PMID:29960069; (Gastrula:50%-epiboly, RT-PCR) PMID:29960069; 43 more
- mybbp1a: (Pharyngula:Prim-15, RT-PCR) PMID:29225165
- th2: (Pharyngula:High-pec, RT-PCR) PMID:19603179; (Segmentation:26+ somites, RT-PCR) PMID:19603179; 30 more
- utrn (utrophin): (Pharyngula:Prim-15, RT-PCR) PMID:18042440; (Pharyngula:Prim-5, RT-PCR) PMID:18042440; 10 more
- lmnl3: (Pharyngula:Prim-15, RNA in situ); (Cleavage:4-cell, RNA in situ); 32 more
- h1-0: (Segmentation:5-9 somites, RNA in situ); (Cleavage:64-cell, RNA in situ); 32 more
- tmem256: (Hatching:Pec-fin, RNA in situ); (Blastula:Oblong, RNA in situ); 32 more
- hmgcrb: (Blastula:Sphere, RNA in situ) PMID:14960282; (Larval:Day 5, RT-PCR) PMID:28596796; 5 more
- smyd2b: (Cleavage:16-cell, RT-PCR) PMID:23873367; (Blastula:High, RT-PCR) PMID:23873367; 30 more
- fktn: (Blastula:Oblong, RNA in situ); (Adult, RT-PCR) PMID:18632251; 53 more
- drd4-rs: (Larval:Day 5, RT-PCR) PMID:29044927; (Pharyngula:High-pec, RT-PCR) PMID:29377542; 6 more
- arhgap12a: (Cleavage:4-cell, RNA in situ); (Blastula:30%-epiboly, RNA in situ); 32 more
- cfap97: (Blastula:256-cell, RNA in situ); (Cleavage:64-cell, RNA in situ); 32 more
- plat: (Pharyngula:Prim-25, RT-PCR) PMID:33168193
- porcn: (Gastrula:Bud, RNA in situ) PMID:22357957; (Gastrula:Shield, RNA in situ) PMID:22357957; 1 more
- fzd7b: (Gastrula:75%-epiboly, RNA in situ) PMID:23349976; (Gastrula:Shield, RNA in situ) PMID:17130287; 6 more
- tnni3k: (Larval:Protruding-mouth, RT-PCR) PMID:33789631; (Larval:Protruding-mouth, RNA-seq) PMID:33789631
- ubap2l: (Blastula:Dome, RNA in situ); (Hatching:Long-pec, RNA in situ); 32 more
- bbc3: (Larval:Day 4, RT-PCR) PMID:34572426; (Hatching:Long-pec, RT-PCR) PMID:21114664; 63 more
- nudcd3: (Pharyngula:Prim-15, RNA in situ); (Hatching:Pec-fin, RNA in situ); 32 more
- prpf31: (Pharyngula:Prim-5, RNA in situ) PMID:33476374; (Segmentation:1-4 somites, western) PMID:21801444; 11 more
- casq1b: (Larval:Day 4, RT-PCR) PMID:24760771
- grin1b: (Larval:Days 7-13, RT-PCR) PMID:34083748; (Larval:Day 4, RT-PCR) PMID:30199544; 8 more
- si:dkey-14k9.3: (Larval:Day 5, RT-PCR) PMID:27526058
- bola3: (Pharyngula:High-pec, RNA in situ); (Blastula:Sphere, RNA in situ); 32 more
- aimp2: (Larval:Protruding-mouth, RT-PCR) PMID:34172899; (Larval:Day 4, RT-PCR) PMID:34172899
- mt-tp: (Pharyngula:Prim-5, expression assay) PMID:29486245
- rab40b: (Pharyngula:High-pec, RNA in situ); (Pharyngula:Prim-15, RNA in situ); 2 more
- cox17: (Pharyngula:Prim-5, RNA in situ) PMID:31662245; (Pharyngula:Prim-5, RT-PCR) PMID:31662245
- kcnn1a: (Segmentation:5-9 somites, RNA in situ) PMID:33728688
- zbtb16a: (Pharyngula:Prim-15, RT-PCR) PMID:30174136
- kcnj14: (Segmentation:5-9 somites, RNA in situ) PMID:34558132
- acana (aggrecan a): (Larval:Day 5, RT-PCR) PMID:32048109
- aldh1l2: (Larval:Protruding-mouth, RT-PCR) PMID:31217350; (Hatching:Long-pec, RT-PCR) PMID:32980661
- ilf3a: (Gastrula:75%-epiboly, RNA in situ); (Blastula:512-cell, RNA in situ); 32 more
- pgap2: (Cleavage:32-cell, RNA in situ); (Blastula:256-cell, RNA in situ); 32 more
- bbs7: (Pharyngula:Prim-15, RT-PCR) PMID:16399798; (Larval:Day 4, RT-PCR) PMID:16399798; 15 more
- cyp1b1: (Segmentation:20-25 somites, RT-PCR) PMID:17686920; (Larval:Days 21-29, RT-PCR) PMID:17686920; 27 more
- fkbp4: (Cleavage:32-cell, RT-PCR) PMID:24623856; (Segmentation:1-4 somites, RT-PCR) PMID:24623856; 29 more
- melk: (Blastula:1k-cell, RNA in situ) PMID:16024803; (Segmentation:1-4 somites, RT-PCR) PMID:16024803; 17 more
- zgc:113209: (Gastrula:75%-epiboly, RNA in situ); (Blastula:Sphere, RNA in situ); 32 more
- thrb: (Segmentation:14-19 somites, RT-PCR) PMID:31513589; (Segmentation:14-19 somites, RT-PCR) PMID:17418841; 40 more
- rasl11b: (Blastula:Dome, RNA in situ) PMID:18197245; (Blastula:30%-epiboly, RNA in situ) PMID:23922899; 5 more
- crtc1b: (Pharyngula:Prim-5, western) PMID:21172930; (Pharyngula:Prim-5, RT-PCR) PMID:21172930
- alpl: (Hatching:Long-pec, RT-PCR) PMID:33272268; (Larval:Days 7-13, RNA in situ) PMID:23091474; 15 more
- ndel1b (nudE neurodevelopment protein 1-like 1b): (Gastrula:90%-epiboly, RT-PCR) PMID:17482883; (Larval:Day 4, RT-PCR) PMID:17482883; 25 more
- nr2e1: (Pharyngula:Prim-25, RT-PCR) PMID:17127102; (Segmentation:10-13 somites, RT-PCR) PMID:17127102; 13 more
- wnt10a: (Larval:Day 5, RT-PCR) PMID:37009414; (Larval:Day 5, RT-PCR) PMID:29178643; 26 more
- mybpc1: (Larval:Protruding-mouth, RNA-seq) PMID:33789631; (Larval:Protruding-mouth, RT-PCR) PMID:33789631
- ucp1: (Larval:Day 4, RT-PCR) PMID:38184705; (Adult, RT-PCR) PMID:21575170; 2 more
- tbc1d10b (TBC1 domain family, member 10b): (Cleavage:8-cell, RNA in situ) PMID:34843939; (Segmentation:10-13 somites, RNA in situ) PMID:34843939; 1 more
- rac2: (Adult, RT-PCR) PMID:15894457; (Segmentation:14-19 somites, RT-PCR) PMID:22992407; 5 more
- elovl6l: (Blastula:Sphere, RNA in situ) PMID:20423468
- ass1: (Larval:Protruding-mouth, RT-PCR) PMID:24465614; (Larval:Protruding-mouth, RT-PCR) PMID:23576614; 57 more
- lin28ab: (Blastula:Oblong, RT-PCR) PMID:24516585; (Blastula:Oblong, RT-PCR) PMID:35222539; 55 more
- brcc3: (Pharyngula:Prim-5, RNA in situ) PMID:21596366
- tcf7l1a (transcription factor 7 like 1a): (Blastula:Oblong, RT-PCR) PMID:20226780; (Cleavage:64-cell, RT-PCR) PMID:20226780; 33 more
- gabarapb (GABA type A receptor-associated protein b): (Hatching:Long-pec, RT-PCR) PMID:34453946
- daxx: (Gastrula:Shield, RT-PCR) PMID:25862973; (Segmentation:20-25 somites, RT-PCR) PMID:25862973; 17 more
- med24: (Segmentation:10-13 somites, RNA in situ) PMID:16396911; (Segmentation:1-4 somites, RNA in situ) PMID:16396911; 1 more
- snrnp25: (Blastula:30%-epiboly, RNA in situ); (Blastula:1k-cell, RNA in situ); 32 more
- maea: (Larval:Day 5, RT-PCR) PMID:26963759; (Larval:Protruding-mouth, RT-PCR) PMID:26963759; 1 more
- trim46a: (Gastrula:Shield, RNA in situ) PMID:33717417; (Zygote:1-cell, RNA in situ) PMID:33717417
- banp: (Gastrula:50%-epiboly, RNA in situ); (Cleavage:2-cell, RNA in situ); 32 more
- syngr1a: (Larval:Protruding-mouth, RT-PCR) PMID:41053757
- sars1: (Segmentation:20-25 somites, RNA in situ); (Hatching:Long-pec, western) PMID:24264597; 41 more
- slc6a1b: (Larval:Day 4, RT-PCR) PMID:34083748; (Larval:Protruding-mouth, RT-PCR) PMID:34083748; 5 more
- cacna1da (calcium voltage-gated channel subunit alpha1 Da): (Larval:Days 7-13, RT-PCR) PMID:28888969; (Cleavage:64-cell, RNA in situ) PMID:19222870; 47 more
- eif4e3: (Blastula:Dome, RNA in situ); (Segmentation:5-9 somites, RNA in situ); 32 more
- gsx1: (Gastrula:Bud, RT-PCR) PMID:36184733; (Larval:Protruding-mouth, RT-PCR) PMID:36184733; 8 more
- senp3a: (Hatching:Pec-fin, RNA in situ); (Blastula:Sphere, RNA in situ); 32 more
- morf4l1: (Segmentation:14-19 somites, RNA in situ); (Cleavage:64-cell, RNA in situ); 32 more
- smg5: (Blastula:Dome, RNA in situ); (Segmentation:1-4 somites, RNA in situ); 40 more
- gapdh: (Cleavage:32-cell, RT-PCR) PMID:19777587; (Gastrula:Bud, RT-PCR) PMID:30329053; 117 more
- casp6b.1: (Blastula:Oblong, RT-PCR) PMID:29791492; (Blastula:30%-epiboly, RT-PCR) PMID:29791492; 19 more
- aspolin: (Pharyngula:Prim-5, RT-PCR) PMID:20878432; (Segmentation:14-19 somites, RT-PCR) PMID:20878432; 2 more
- sb:eu285: (Gastrula:75%-epiboly, RNA in situ); (Segmentation:1-4 somites, RNA in situ); 8 more
- nap1l4a (nucleosome assembly protein 1-like 4a): (Segmentation:5-9 somites, RNA in situ) PMID:31669493; (Pharyngula:Prim-5, RNA in situ) PMID:31669493
- echdc1: (Blastula:1k-cell, RNA in situ); (Pharyngula:High-pec, RNA in situ); 32 more
- eif2b5: (Gastrula:50%-epiboly, RNA in situ); (Gastrula:Germ-ring, RNA in situ); 17 more
- ppp2caa: (Segmentation:26+ somites, RNA in situ); (Cleavage:4-cell, RNA in situ); 32 more
- sb:eu223: (Blastula:Sphere, RNA in situ); (Zygote:1-cell, RNA in situ); 32 more
- acot13: (Cleavage:2-cell, RT-PCR) PMID:26067557; (Segmentation:1-4 somites, RT-PCR) PMID:26067557; 31 more
- clic3: (Blastula:Sphere, RNA in situ) PMID:20423468
- b3glctb: (Gastrula:Bud, RT-PCR) PMID:28926587; (Segmentation:1-4 somites, RT-PCR) PMID:28926587; 26 more
- zgc:113263: (Pharyngula:Prim-15, RNA in situ); (Pharyngula:High-pec, RNA in situ); 32 more
- foxj1a: (Segmentation:10-13 somites, RT-PCR) PMID:26778655; (Segmentation:10-13 somites, RT-PCR) PMID:18956329; 20 more
- lama3: (Segmentation:14-19 somites, RNA in situ) PMID:21246659
- cd4-1: (Juvenile:Days 30-44, RT-PCR) PMID:28365195; (Adult, RT-PCR) PMID:28365195; 1 more
- gpd1l: (Blastula:512-cell, RNA in situ); (Pharyngula:Prim-5, RNA in situ); 32 more
- socs9: (Larval:Protruding-mouth, RT-PCR) PMID:39334830; (Larval:Day 6, RT-PCR) PMID:39334830; 10 more
- sema4d: (Cleavage:4-cell, RT-PCR) PMID:23466355; (Pharyngula:High-pec, RT-PCR) PMID:23466355; 37 more
- slc35f4 (solute carrier family 35 member F4): (Larval:Day 6, RT-PCR) PMID:27716579; (Hatching:Long-pec, RT-PCR) PMID:27716579; 1 more
- sb:eu890: (Blastula:Dome, RNA in situ); (Segmentation:10-13 somites, RNA in situ); 32 more
- eri1: (Gastrula:75%-epiboly, RNA in situ); (Blastula:256-cell, RNA in situ); 32 more
- ccl25b: (Juvenile:Days 30-44, RT-PCR) PMID:18482437; (Larval:Day 5, RT-PCR) PMID:18482437; 20 more
- fabp4b: (Larval:Day 6, RT-PCR) PMID:19366995; (Adult, RT-PCR) PMID:22623957
- mcm2: (Blastula:Oblong, RT-PCR) PMID:25485507; (Pharyngula:Prim-5, RT-PCR) PMID:30329080; 29 more
- slc25a44b: (Cleavage:8-cell, RNA in situ); (Blastula:1k-cell, RNA in situ); 32 more
- drl (draculin): (Gastrula:Shield, RNA in situ) PMID:31852685; (Segmentation:1-4 somites, RT-PCR) PMID:25051985; 8 more
- slc34a2aas: (Gastrula:Germ-ring, RT-PCR) PMID:18413783; (Gastrula:50%-epiboly, RT-PCR) PMID:18413783; 26 more
- cstpp1: (Segmentation:1-4 somites, RNA in situ); (Gastrula:Germ-ring, RNA in situ); 32 more
- adrb3a: (Pharyngula:Prim-25, RT-PCR) PMID:19540320; (Larval:Days 14-20, RT-PCR) PMID:19540320; 11 more
- tpgs2: (Gastrula:75%-epiboly, RNA in situ); (Zygote:1-cell, RNA in situ); 32 more
- max (myc associated factor X): (Segmentation:26+ somites, RT-PCR) PMID:7600994; (Blastula:High, RT-PCR) PMID:7600994; 32 more
- slitrk4: (Adult, RT-PCR) PMID:24123428; (Juvenile:Days 30-44, RT-PCR) PMID:24123428; 10 more
- kiss1rb (KISS1 receptor b): (Segmentation:5-9 somites, RT-PCR) PMID:22499582
- myo1d: (Gastrula:Bud, RNA in situ) PMID:30139971; (Cleavage:4-cell, RNA in situ) PMID:30139971; 4 more
- bmp2b (bone morphogenetic protein 2b): (Larval:Day 4, RT-PCR) PMID:26341094; (Larval:Day 4, RNA in situ) PMID:36332886; 90 more
- ndrg3b: (Pharyngula:Prim-5, RT-PCR) PMID:34665878
- slc4a4a: (Hatching:Long-pec, RT-PCR) PMID:19625604; (Pharyngula:Prim-5, RT-PCR) PMID:19625604; 1 more
- bty (bloodthirsty): (Gastrula:75%-epiboly, RNA in situ) PMID:15890331; (Gastrula:90%-epiboly, RNA in situ) PMID:15890331
- smarca2: (Gastrula:50%-epiboly, RT-PCR) PMID:30948728; (Cleavage:4-cell, RNA in situ); 40 more
- slc2a11l: (Blastula:1k-cell, RT-PCR) PMID:19458281; (Pharyngula:Prim-25, RT-PCR) PMID:19458281; 28 more
- col28a1a: (Larval:Day 6, RT-PCR) PMID:26235539; (Larval:Day 5, RT-PCR) PMID:26235539; 24 more
- rbbp4: (Cleavage:32-cell, RNA in situ); (Blastula:Sphere, RNA in situ); 35 more
- sb:cb81: (Blastula:Sphere, RNA in situ) PMID:23922899; (Blastula:30%-epiboly, RNA in situ) PMID:23922899
- oclnb: (Larval:Protruding-mouth, RT-PCR) PMID:28598490; (Larval:Protruding-mouth, RT-PCR) PMID:29651289; 2 more
- gabbr1b: (Larval:Day 5, RT-PCR) PMID:33979209; (Larval:Day 5, RT-PCR) PMID:19858493; 4 more
- bcl10 (BCL10 immune signaling adaptor): (Gastrula:Shield, RT-PCR) PMID:19699229; (Larval:Protruding-mouth, RT-PCR) PMID:19699229; 8 more
- tlr5a: (Pharyngula:Prim-25, RT-PCR) PMID:16552074; (Pharyngula:Prim-15, RT-PCR) PMID:16552074; 24 more
- tlr8a: (Blastula:256-cell, RNA in situ); (Gastrula:Shield, RNA in situ); 55 more
- pak2a: (Hatching:Long-pec, RT-PCR) PMID:17715297; (Pharyngula:Prim-5, RT-PCR) PMID:17715297; 9 more
- soat2: (Segmentation:10-13 somites, RT-PCR) PMID:27936201; (Pharyngula:Prim-5, RT-PCR) PMID:27936201; 8 more
- nsun5: (Segmentation:5-9 somites, RNA in situ); (Segmentation:10-13 somites, RNA in situ); 32 more
- ak9: (Segmentation:26+ somites, RT-PCR) PMID:25139857
- cd38: (Segmentation:20-25 somites, RT-PCR) PMID:30447180; (Hatching:Long-pec, RT-PCR) PMID:30447180; 3 more
- zgc:113210: (Segmentation:1-4 somites, RT-PCR) PMID:19693699; (Gastrula:90%-epiboly, RNA in situ); 69 more
- nat10: (Hatching:Long-pec, RT-PCR) PMID:38381411
- suz12a: (Pharyngula:Prim-5, RNA in situ) PMID:29985950; (Cleavage:16-cell, RNA in situ); 35 more
- sap30l: (Gastrula:50%-epiboly, RNA in situ); (Gastrula:90%-epiboly, RNA in situ); 43 more
- trh: (Larval:Day 6, RT-PCR) PMID:31797746; (Larval:Protruding-mouth, RT-PCR) PMID:31797746; 3 more
- pkp3a: (Pharyngula:Prim-5, RNA in situ) PMID:19158429
- nos1: (Hatching:Long-pec, RT-PCR) PMID:32810442; (Larval:Day 4, RT-PCR) PMID:33579692; 2 more
- zp3d.1: (Hatching:Pec-fin, RNA in situ); (Segmentation:26+ somites, RNA in situ); 32 more
- mt-atp8: (Pharyngula:Prim-5, RT-PCR) PMID:40360742; (Larval:Day 6, RT-PCR) PMID:36408801; 1 more
- septin12: (Larval:Protruding-mouth, RT-PCR) PMID:36855298; (Larval:Day 4, RNA-seq) PMID:35460543
- fgf19: (Hatching:Long-pec, RT-PCR) PMID:16256099; (Larval:Days 7-13, RT-PCR) PMID:34301599; 13 more
- septin2 (septin 2): (Pharyngula:Prim-25, RNA in situ); (Larval:Day 4, RNA-seq) PMID:35460543; 2 more
- cmn: (Segmentation:26+ somites, western) PMID:12112472
- ntsr1: (Larval:Day 6, RT-PCR) PMID:31030196; (Larval:Protruding-mouth, RT-PCR) PMID:41393511
- elmo1: (Pharyngula:Prim-25, RT-PCR) PMID:27476657; (Blastula:Dome, RT-PCR) PMID:27476657; 46 more
- dnajc5ga: (Cleavage:16-cell, RT-PCR) PMID:17703193; (Blastula:30%-epiboly, RT-PCR) PMID:17703193
- csrnp1a (cysteine and serine rich nuclear protein 1a): (Cleavage:8-cell, RNA in situ) PMID:23326522; (Gastrula:50%-epiboly, RNA in situ) PMID:23326522; 13 more
- smc5 (structural maintenance of chromosomes 5): (Larval:Protruding-mouth, RT-PCR) PMID:36627765
- ugt5d1: (Adult, RT-PCR) PMID:24728488
- prnprs3 (prion protein, related sequence 3): (Cleavage:8-cell, RT-PCR) PMID:23523635; (Pharyngula:Prim-5, RT-PCR) PMID:23523635; 5 more
- ddx24: (Pharyngula:Prim-5, RNA in situ) PMID:40339127; (Gastrula:Germ-ring, RT-PCR) PMID:40339127; 40 more
- alx4a: (Pharyngula:Prim-5, RT-PCR) PMID:32914578; (Hatching:Long-pec, RT-PCR) PMID:32914578; 3 more
- znrf2a: (Larval:Day 4, RT-PCR) PMID:32169084
- osbpl1a: (Segmentation:5-9 somites, RNA in situ) PMID:31094706; (Segmentation:1-4 somites, RNA in situ) PMID:31094706
- elovl7b: (Hatching:Long-pec, RT-PCR) PMID:30618614
- pkp2: (Pharyngula:Prim-5, RT-PCR) PMID:18164260; (Segmentation:14-19 somites, RT-PCR) PMID:18164260; 9 more
- lbx1b: (Larval:Day 5, RT-PCR) PMID:41440000
- ncoa2: (Pharyngula:Prim-5, RNA in situ); (Blastula:30%-epiboly, RNA in situ); 39 more
- sb:eu889: (Cleavage:4-cell, RNA in situ); (Blastula:30%-epiboly, RNA in situ); 32 more
- rb1: (Pharyngula:High-pec, RT-PCR) PMID:23209449; (Gastrula:Germ-ring, RT-PCR) PMID:23209449; 45 more
- mcm3: (Hatching:Pec-fin, RT-PCR) PMID:25485507; (Pharyngula:Prim-25, RT-PCR) PMID:25485507; 41 more
- pax8: (Segmentation:20-25 somites, RT-PCR) PMID:9671580; (Segmentation:10-13 somites, RT-PCR) PMID:9671580; 20 more
- hps5: (Adult, RT-PCR) PMID:23639161
- cfap263: (Blastula:1k-cell, RNA in situ); (Blastula:512-cell, RNA in situ); 32 more
- dhodh: (Gastrula:50%-epiboly, RNA in situ); (Blastula:Sphere, RNA in situ); 32 more
- tuba1b: (Blastula:Oblong, RT-PCR) PMID:19014500; (Larval:Day 4, RT-PCR) PMID:19014500; 58 more
- nsun2 (NOP2/Sun RNA methyltransferase 2): (Pharyngula:Prim-25, RNA in situ); (Blastula:Dome, RNA in situ); 32 more
- camk2d2: (Hatching:Long-pec, RT-PCR) PMID:25047640; (Larval:Days 7-13, RT-PCR) PMID:34346310
- gja8a: (Larval:Day 5, RT-PCR) PMID:27402207
- fahd1: (Gastrula:Germ-ring, RNA in situ); (Hatching:Long-pec, RNA in situ); 32 more
- tlr18: (Blastula:512-cell, RT-PCR) PMID:16552074; (Juvenile:Days 30-44, RT-PCR) PMID:16552074; 43 more
- pdhx: (Blastula:128-cell, RNA in situ); (Pharyngula:Prim-5, RNA in situ); 32 more
- ptmaa (prothymosin alpha a): (Larval:Protruding-mouth, RT-PCR) PMID:18351673; (Pharyngula:Prim-5, RT-PCR) PMID:18351673; 2 more
- cldnd: (Blastula:30%-epiboly, RNA in situ); (Blastula:Dome, RNA in situ); 32 more
- slc6a19a.1: (Hatching:Long-pec, RT-PCR) PMID:31683705
- tnni2a.4: (Segmentation:20-25 somites, RT-PCR) PMID:19602390; (Segmentation:26+ somites, RT-PCR) PMID:19602390; 5 more
- arl14ep: (Cleavage:64-cell, RNA in situ); (Gastrula:50%-epiboly, RNA in situ); 32 more
- sulf1: (Pharyngula:Prim-15, RT-PCR) PMID:23959107; (Pharyngula:Prim-15, RT-PCR) PMID:20981828; 37 more
- rgs18: (Larval:Day 4, RT-PCR) PMID:22308195; (Cleavage:64-cell, RT-PCR) PMID:22308195; 1 more
- fbxo3: (Cleavage:8-cell, RNA in situ); (Blastula:30%-epiboly, RNA in situ); 32 more
- rasa1b: (Blastula:Dome, RT-PCR) PMID:25869932; (Larval:Day 4, RT-PCR) PMID:25869932; 33 more
- mettl2a: (Zygote:1-cell, RNA in situ); (Blastula:30%-epiboly, RNA in situ); 32 more
- tax1bp3: (Blastula:Oblong, RT-PCR) PMID:17394599; (Adult, RT-PCR) PMID:17394599; 62 more
